TSPYL1 (Homo sapiens): relations recorded in curated interaction databases

TSPYL1 interacts with AKAP11 (IntAct/BioGRID) [PMID 28514442, 33961781]; AMER1 (IntAct/BioGRID) [PMID 28514442]; APP (BioGRID) [PMID 21244100, 21832049]; BRD2 (BioGRID) [PMID 31753913]; BRD3 (BioGRID) [PMID 31753913]; BSG (BioGRID) [PMID 33961781]; C9orf78 (BioGRID) [PMID 35241646]; CACNG7 (BioGRID) [PMID 33961781]; CCDC136 (BioGRID) [PMID 32296183]; COIL (BioGRID) [PMID 34079125]; CSNK2A1 (IntAct/BioGRID) [PMID 28514442, 32707033, 33961781, 35271311]; CSNK2A2 (IntAct/BioGRID) [PMID 32707033]; CSNK2B (BioGRID) [PMID 35271311]; CUL3 (BioGRID) [PMID 35563538]; DDX24 (IntAct/BioGRID) [PMID 24981860, 28514442, 33961781]; DOT1L (BioGRID) [PMID 35850772]; DVL2 (IntAct/BioGRID) [PMID 24981860]; DVL3 (BioGRID) [PMID 32296183]; EEF1AKMT3 (BioGRID) [PMID 33961781]; EGLN3 (BioGRID) [PMID 26972000]; ELAVL1 (BioGRID) [PMID 19322201]; ESR1 (IntAct/BioGRID) [PMID 31527615, 33731348]; ESR2 (BioGRID) [PMID 29509190]; EVI5L (IntAct/BioGRID) [PMID 28514442, 33961781]; FAM83H (IntAct/BioGRID) [PMID 28514442, 33961781].
TSPYL1 interacts with FGF11 (BioGRID) [PMID 28027390]; FOXA1 (BioGRID) [PMID 27926873]; FTL (BioGRID) [PMID 33961781]; FZR1 (BioGRID) [PMID 33306668]; GPATCH2L (BioGRID) [PMID 32296183]; GPC3 (IntAct/BioGRID) [PMID 28514442, 33961781]; H2AC4 (BioGRID) [PMID 27248496]; H2AC8 (BioGRID) [PMID 27248496]; H2BC3 (BioGRID) [PMID 27248496]; H4C1 (BioGRID) [PMID 27248496]; H4C11 (BioGRID) [PMID 27248496]; H4C12 (BioGRID) [PMID 27248496]; H4C13 (BioGRID) [PMID 27248496]; H4C14 (BioGRID) [PMID 27248496]; H4C15 (BioGRID) [PMID 27248496]; H4C16 (BioGRID) [PMID 27248496]; H4C2 (BioGRID) [PMID 27248496]; H4C3 (BioGRID) [PMID 27248496]; H4C4 (BioGRID) [PMID 27248496]; H4C5 (BioGRID) [PMID 27248496]; H4C6 (BioGRID) [PMID 27248496]; H4C8 (BioGRID) [PMID 27248496]; H4C9 (BioGRID) [PMID 27248496]; HAP1 (BioGRID/HPRD) [PMID 16169070]; ITPRIPL1 (BioGRID) [PMID 33961781].
TSPYL1 interacts with KIAA0232 (IntAct/BioGRID) [PMID 28514442, 33961781]; KIF20A (IntAct/BioGRID) [PMID 26496610]; KIFC1 (BioGRID) [PMID 24981860]; L3MBTL2 (BioGRID) [PMID 32296183]; LCA5 (IntAct/BioGRID) [PMID 28514442, 33961781]; LMBR1L (BioGRID) [PMID 31073040]; LURAP1 (BioGRID) [PMID 33961781]; MAGEA4 (IntAct/BioGRID) [PMID 26186194, 28514442, 32296183, 33961781]; MALAT1 (BioGRID) [PMID 28973437]; MDFI (BioGRID) [PMID 32296183]; MECOM (BioGRID) [PMID 23858473]; MRPS17 (BioGRID) [PMID 33961781]; MRPS34 (IntAct/BioGRID) [PMID 24981860]; MRS2 (IntAct/BioGRID) [PMID 28514442, 33961781]; NAP1L2 (BioGRID) [PMID 33961781]; NAP1L3 (IntAct/BioGRID) [PMID 28514442, 33961781]; NPAS1 (BioGRID) [PMID 33961781]; NPM1 (BioGRID) [PMID 33961781]; NPTN (BioGRID) [PMID 33961781]; OGT (BioGRID) [PMID 32994395]; OSBPL3 (IntAct/BioGRID) [PMID 28514442, 33961781]; PCM1 (IntAct/BioGRID) [PMID 26638075, 28514442, 33961781]; PIPSL (BioGRID) [PMID 33961781]; PLEKHA4 (BioGRID) [PMID 31091453]; PPIC (BioGRID) [PMID 33961781].
TSPYL1 interacts with PRKN (BioGRID) [PMID 35256949]; PRKRA (BioGRID) [PMID 33961781]; PRPF3 (BioGRID) [PMID 32296183]; PSMA6 (BioGRID) [PMID 32296183]; PSME3 (IntAct/BioGRID) [PMID 28514442, 33961781, 35271311]; PUSL1 (IntAct/BioGRID) [PMID 24981860]; RARA (BioGRID) [PMID 33961781]; RBM28 (IntAct/BioGRID) [PMID 24981860]; RC3H2 (BioGRID) [PMID 30209976]; RECQL4 (BioGRID) [PMID 29229926]; RET (BioGRID) [PMID 26638075, 28514442, 33961781]; REXO4 (BioGRID) [PMID 24981860]; RICTOR (IntAct/BioGRID) [PMID 28514442]; RIGI (BioGRID) [PMID 32513696]; RNF111 (BioGRID) [PMID 32296183]; RNF113A (BioGRID) [PMID 35819319]; RPL10 (BioGRID) [PMID 33961781]; RPL10A (BioGRID) [PMID 33961781]; RPL13 (BioGRID) [PMID 33961781]; RPL15 (BioGRID) [PMID 33961781]; RPL18A (IntAct/BioGRID) [PMID 28514442, 33961781]; RPL3 (BioGRID) [PMID 33961781]; RPL6 (IntAct/BioGRID) [PMID 24981860]; RPL8 (BioGRID) [PMID 33961781]; RPS16 (BioGRID) [PMID 35271311].
TSPYL1 interacts with SDC2 (BioGRID) [PMID 33961781]; SENP3 (BioGRID) [PMID 33961781]; SET (IntAct/BioGRID) [PMID 24981860]; SIPA1L2 (IntAct/BioGRID) [PMID 28514442, 33961781]; SIRT1 (BioGRID) [PMID 23382074]; SLX4 (IntAct/BioGRID) [PMID 19596235, 37071664]; SNX6 (IntAct/BioGRID) [PMID 24981860, 28514442, 33961781]; SOX2 (IntAct/BioGRID) [PMID 23667531]; SPAG5 (IntAct/BioGRID) [PMID 28514442, 33961781]; SPANXN2 (BioGRID) [PMID 33961781]; STK3 (IntAct/BioGRID) [PMID 24255178]; SURF6 (BioGRID) [PMID 33961781]; SYP (BioGRID) [PMID 33961781]; TFAM (BioGRID) [PMID 24981860]; TP53BP1 (IntAct/BioGRID) [PMID 29656893]; TRIM44 (IntAct/BioGRID) [PMID 28514442, 33961781]; TSPYL2 (IntAct/BioGRID) [PMID 24981860, 28514442, 32296183, 33961781]; TSPYL4 (IntAct/BioGRID) [PMID 28514442, 33961781]; TYROBP (BioGRID) [PMID 33961781]; WDR46 (BioGRID) [PMID 24981860]; ZBTB9 (BioGRID) [PMID 32296183]; ZC3H18 (IntAct/BioGRID) [PMID 28514442, 33961781]; ZC3H3 (BioGRID) [PMID 33961781]; ZCCHC10 (BioGRID) [PMID 33961781]; ZMYND8 (IntAct/BioGRID) [PMID 24981860, 26496610, 28514442, 31753913, 33961781].
TSPYL1 interacts with ZNF687 (IntAct/BioGRID) [PMID 24981860, 28514442, 33961781].